Organism: Homo sapiens
Source: Enrichr library Rummagene transcription factors
Set type: gene sets mined from supplementary tables of open-access papers
Resource: https://rummagene.com/

Genes (1508):
A4GALT, AASS, ABCA1, ABCC1, ABCC5, ABHD10, ABHD17C, ABHD6, ABHD8, ABI3, ABL2, ABTB2, ACOD1, ACOT11, ACOT9, ACSL1, ACSL4, ACSS1, ACVR1B, ADA, ADAM19, ADAMDEC1, ADAMTS4, ADAMTS5, ADAP2,
ADAR, ADGRE1, ADGRE2, ADGRE5, ADGRG3, ADM, ADORA2A, ADORA2B, ADORA3, ADPRM, ADPRS, ADRB2, AFAP1L1, AFF1, AFF4, AGPAT3, AGRN, AGTR1, AIM2, AK4, AK4P3, AKAP1, AKT3, ALDH1A2, ALK,
ALS2CL, AMDHD2, AMIGO2, AMOTL2, AMPD2, AMPD3, ANAPC7, ANGEL1, ANGPTL4, ANGPTL6, ANKIB1, ANKLE2, ANKMY1, ANKRD22, ANKRD33B, ANLN, ANPEP, ANTXR2, ANXA1, ANXA2R, AP1S3, AP2A2, APBB1IP, APOBEC3B, APOBEC3D,
APOBEC3F, APOBEC3G, APOBEC3H, APOL1, APOL2, APOL3, APOL4, APOL6, APPL2, AQP9, ARAP2, AREG, ARHGAP18, ARHGAP21, ARHGAP22, ARHGAP9, ARHGEF11, ARHGEF40, ARID4B, ARID5A, ARID5B, ARL11, ARL13B, ARL5B, ARL8B,
ARMC7, ARMCX1, ARNT2, ASAH2, ASB13, ASCL2, ASPHD2, ATF3, ATF5, ATF7IP2, ATG4C, ATP10A, ATP13A3, ATP2B1, ATP6V0A1, ATR, ATXN7, ATXN7L1, AURKA, B4GALT1, B4GALT5, B4GAT1, BAALC, BACH1, BAG1,
BAIAP2, BAMBI, BASP1, BATF, BATF2, BATF3, BAZ1A, BAZ2A, BBX, BCAR1, BCL11A, BCL2, BCL2A1, BCL2L11, BCL2L14, BCL3, BCL6, BCL9L, BDH1, BIRC3, BIRC8, BLTP1, BLTP3A, BLVRA, BLZF1,
BMAL2, BMP2, BMP6, BMPR2, BNIP3, BOC, BPGM, BRAT1, BRCA2, BRD3, BRIP1, BRWD3, BST2, BTC, BTG1, BTG3, BUB1B, C1R, C1RL, C9, CA12, CA13, CALHM6, CALM1, CAMK2G,
CAMKK1, CARD9, CASP1, CASP3, CASP4, CASP5, CASP7, CASS4, CASTOR1, CASZ1, CAV2, CBX4, CBX6, CCDC186, CCDC200, CCDC50, CCDC71L, CCDC9, CCDC9B, CCL1, CCL15, CCL18, CCL19, CCL20, CCL23,
CCL3, CCL3L1, CCL3L3, CCL4, CCL4L1, CCL4L2, CCL5, CCL8, CCM2L, CCNA1, CCNF, CCNJ, CCNL1, CCR7, CCRL2, CCSER2, CD180, CD200R1, CD200R1L, CD274, CD28, CD300A, CD300E, CD38, CD40,
CD44, CD48, CD55, CD69, CD70, CD80, CD83, CDC20, CDC42EP2, CDCA7L, CDKN1A, CDKN2A, CDKN2B, CDYL2, CEBPA, CEBPB, CEBPD, CEBPE, CEMIP, CEMIP2, CEP350, CEP85, CERK, CERS6, CFAP161,
CFAP54, CFAP58, CFB, CFLAR, CGAS, CGREF1, CH25H, CHN2, CHRNB1, CHST12, CHST13, CHST2, CHSY1, CIITA, CIPC, CIRSR, CKAP2, CKAP4, CKB, CLCF1, CLCN4, CLEC2D, CLEC4D, CLEC4E, CLIC4,
CLIP4, CMPK2, CNIH3, CNP, CNTLN, COL1A1, CORO2A, CPEB2, CPNE8, CR1, CR1L, CREBBP, CREBRF, CREM, CRIM1, CSF2, CSF3, CSRNP1, CSRP1, CSRP2, CSTA, CTHRC1, CTNNB1, CTNNBL1, CUL1,
CXCL1, CXCL10, CXCL11, CXCL13, CXCL2, CXCL3, CXCL9, CXCR2, CXCR5, CYB5R5, CYLD, CYP27B1, CYP2S1, CYP7B1, CYRIA, DAB2, DAPP1, DCP1A, DCUN1D3, DDIT4, DDIT4L, DDX52, DDX60, DEF6, DENND1B,
DENND2B, DENND5A, DEPDC1, DEPTOR, DESI1, DEXI, DGKZ, DHCR7, DHRS3, DHX58, DICER1, DISP1, DLGAP5, DLL1, DNAAF1, DNAH11, DNAJA1, DNAJB4, DNAJB6, DOK2, DOK3, DOP1B, DOT1L, DRAM1, DSE,
DSP, DTWD2, DTX3L, DUSP1, DUSP14, DUSP2, DUSP4, DUSP5, DUSP6, DVL2, DYNLT1, DYRK1A, DYRK3, EARS2, EBF1, EBI3, EDARADD, EDEM1, EDN1, EEPD1, EFR3B, EGLN1, EGLN3, EHBP1, EHD1,
EHMT2, EIF1B, EIF2AK2, EIF5, ELK4, ELOVL7, ENC1, ENDOD1, EPB41L1, EPB41L5, EPOP, EPOR, EPSTI1, ERCC2, EREG, ERFE, ERO1B, ETS1, ETS2, ETV3, ETV3L, ETV6, EVI2B, EXOC3L1, EXOSC9,
EXT1, EYA2, EZH2, FAM110A, FAM117B, FAM124A, FAM151A, FAM177A1, FAM20A, FAM241A, FAM43A, FAM76B, FAM78A, FAS, FASLG, FBXO6, FCAMR, FCHO1, FEM1C, FERMT2, FES, FEZ1, FFAR2, FFAR3, FFAR4,
FGD2, FGD3, FGD5, FHOD1, FJX1, FKBP1B, FKBP5, FLI1, FLT1, FLVCR2, FLYWCH1, FMR1, FNDC3A, FNDC3B, FNIP2, FOSL1, FOSL2, FOXF1, FOXO3, FOXRED2, FRYL, FSD1L, FSTL1, FUT4, FXYD6,
FXYD6P3, FYN, FZD4, G0S2, GABBR1, GADD45B, GALNT3, GAPT, GAS2L3, GBP1, GBP2, GBP3, GBP5, GCA, GCH1, GCLM, GCNT4, GCOM1, GDF15, GDPD1, GFPT2, GGA2, GGT5, GINS1, GJA3,
GJA4, GJB2, GLS, GMPR, GNB1L, GNPDA1, GOLGA4, GPAM, GPAT3, GPBAR1, GPBP1, GPC3, GPR132, GPR141, GPR161, GPR180, GPR183, GPR31, GPR34, GPR35, GPR42, GPRC5A, GPRIN3, GRAMD1A, GRAMD2B,
GRAMD4, GRB10, GREB1, GREM1, GRHL1, GSDMC, GSDMD, GTF2B, GTPBP1, GUCY1A1, GZF1, GZMB, GZMH, H3-3A, H3-5, HAPLN3, HAS1, HCAR2, HCAR3, HCK, HDAC5, HDX, HEATR3, HEG1, HELB,
HELZ2, HENMT1, HERC6, HESX1, HHEX, HIF1A, HILPDA, HIVEP1, HIVEP2, HLTF, HLX, HMBS, HOOK2, HPS4, HS3ST2, HS3ST3B1, HSD11B1, HSH2D, HSPA1A, HSPA1B, HTR2A, HVCN1, HYAL2, IBSP, ICAM1,
ID3, IDO1, IDO2, IER2, IER3, IER5, IFI27, IFI27L1, IFI27L2, IFI35, IFI44, IFI44L, IFIH1, IFIT1, IFIT1B, IFIT2, IFIT3, IFITM1, IFITM2, IFITM3, IFNB1, IFNG, IFNL1, IFNL2, IFNL3,
IGF2BP3, IGFBP3, IGFBP4, IGFBP6, IL10, IL10RA, IL12A, IL12B, IL15, IL15RA, IL18RAP, IL19, IL1A, IL1B, IL1R1, IL1RAP, IL1RN, IL23A, IL27, IL2RA, IL31RA, IL36G, IL36RN, IL4I1, IL6,
IL6ST, IL7, IL7R, INHBA, INKA2, INPP4A, INSIG1, IPO13, IRAG2, IRAK1BP1, IRAK2, IRF1, IRF4, IRF7, IRF9, ISG15, ISG20, ITGA1, ITGAV, ITGB8, ITIH4, ITPKC, ITPRIPL2, JADE1, JADE2,
JAG1, JAK2, JAK3, JMJD1C, JUNB, JUP, KANK2, KAT2B, KBTBD7, KCNA3, KCNAB2, KCNE3, KCNJ2, KCNJ5, KCNN4, KCNS3, KCTD12, KCTD14, KCTD7, KDM2A, KDM6B, KDM7A, KHDRBS1, KHK, KIAA0040,
KIAA0513, KIAA1958, KIF20A, KIF23, KLF9, KLHDC8B, KLHL13, KLHL22, KMO, KRABD3, KREMEN1, KYNU, L2HGDH, LACC1, LAD1, LAG3, LAMB3, LAMP3, LAMP5, LAP3, LATS2, LHFPL6, LIFR, LILRA1, LILRA2,
LILRA3, LILRA4, LILRA5, LILRA6, LILRB1, LILRB2, LILRB5, LIMK1, LIMK2, LITAF, LMO2, LMTK1, LPAR5, LPAR6, LRFN5, LRG1, LRP12, LRRC25, LRRC3, LRRC32, LSS, LTA, LY6E, LYN, LYRM1,
LYRM4, LYSET, LYSMD2, MACF1, MAEA, MAML2, MAMLD1, MAP1LC3A, MAP2K3, MAP3K5, MAP3K7CL, MAP3K8, MAP4K4, MAPKAPK2, MARCHF3, MARCHF9, MARCKS, MAST3, MASTL, MB21D2, MBD2, MBNL1, MBOAT1, MBP, MCL1,
MCM2, MCM4, MCM6, MCMBP, MCOLN2, MCTP2, MDGA1, MDK, MED13, MEF2C, MEFV, MERTK, METRNL, METTL21A, MFN1, MFNG, MFSD2A, MFSD2B, MGME1, MICALL1, MIER1, MINK1, MKS1, MLLT6, MMAA,
MMD, MMEL1, MMP1, MMP10, MMP12, MMP19, MMP3, MMP7, MN1, MNDA, MOB3B, MOV10, MPZL1, MREG, MRGPRX2, MRGPRX3, MRPL32, MSANTD3, MSANTD3-TMEFF1, MSC, MT1X, MT2A, MTF1, MTHFD2, MTSS1,
MTURN, MUC1, MVB12B, MVK, MX1, MX2, MXD1, MYCL, MYCLP1, MYLK2, MYLK3, MYO10, MYO1G, MYO5C, MYO7A, MYOF, MYZAP, N4BP1, N4BP2L1, NAA40, NABP1, NACAD, NAMPT, NARS2, NBN,
NCAPD2, NCAPH, NCF1, NCF1B, NCF1C, NCK2, NCKAP5L, NCOA1, NCOA7, NDP, NDST2, NDUFC1, NECTIN2, NECTIN3, NECTIN4, NEIL3, NEMP1, NEU4, NEURL3, NEXN, NFAT5, NFE2L3, NFIA, NFIL3, NFKB1,
NFKB2, NFKBIA, NFKBIZ, NHLRC1, NHSL2, NHSL3, NIBAN1, NIPAL4, NISCH, NKX3-1, NLRC4, NLRC5, NLRP12, NLRP3, NMI, NOCT, NOD1, NOD2, NR4A1, NR4A2, NR4A3, NREP, NRIP1, NRP2, NSRP1,
NSUN3, NT5C3A, NT5DC3, NT5E, NTN1, NUB1, NUDCD1, NUP85, NUPR1, NXF1, OAS1, OAS2, OAS3, OASL, ODF2L, OGFR, OGFRL1, OLFML2B, OPN3, OPRL1, OPTN, ORAI3, ORMDL3, OSBPL7, OSGEPL1,
OSM, OSMR, OSR2, OTUB2, OTUD1, OTULINL, OXTR, PABIR3, PALD1, PALM2AKAP2, PANK1, PANK2, PANX1, PARP10, PARP12, PARP14, PARP9, PAX3, PAX5, PBX2, PCDH9, PCNX1, PDE4B, PDE4D, PDE4DIP,
PDGFA, PDGFRL, PDK2, PDK4, PDSS1, PELI1, PELI3, PER3, PFKFB2, PFKFB3, PGAP1, PGM5, PGPEP1, PHACTR2, PHETA1, PHF11, PHIP, PHLDA2, PHYHIP, PI4K2B, PICALM, PIK3CA, PIK3CD, PIK3IP1, PIK3R6,
PIM1, PIM2, PIM3, PIP4P2, PIP5K1C, PITHD1, PIWIL4, PKIG, PKN2, PLA1A, PLA2G15, PLA2G4A, PLAC8, PLAGL1, PLAGL2, PLAU, PLAUR, PLCB4, PLCG1, PLD6, PLEK2, PLEKHA7, PLEKHN1, PLEKHO1, PLK1,
PLSCR1, PLSCR4, PMAIP1, PML, PMP22, PNP, PNPT1, PNRC1, POLD1, POLR1F, POLR2M, PPA1, PPAN, PPAN-P2RY11, PPARG, PPARGC1B, PPM1K, PPM1M, PPP1R15B, PPP1R3D, PPP2CB, PPP2R2A, PPP3CC, PPP4R2, PPTC7,
PRAM1, PRDM1, PRDM8, PRELID3A, PREPL, PRF1, PRPF3, PRR5, PRR5L, PRSS23, PRXL2B, PSD3, PSMA2, PSMA3, PSMA4, PSMA6, PSMB9, PSME2, PSRC1, PSTPIP1, PSTPIP2, PTCHD4, PTGER3, PTGER4, PTGIR,
PTGS2, PTP4A3, PTPN1, PTPN12, PTPN2, PTPN22, PTPRA, PTPRE, PTPRJ, PTX3, PWWP3A, PXN, PYHIN1, RAB11FIP1, RAB12, RAB21, RAB24, RAB30, RAB33A, RAB39A, RAB3D, RAB3IL1, RAB42, RAB8B, RABGAP1L,
RACGAP1, RAP2B, RAP2C, RAPGEF2, RASGRP1, RASL11A, RASSF2, RASSF8, RBBP6, RBCK1, RBM17, RBM34, RBM43, RBMS1, RBMS2, RC3H1, RCAN1, RCBTB2, RCC1, RCCD1, RCSD1, RDH13, REEP4, REL, RELA,
RELB, RET, RFTN1, RGL1, RGL2, RGS1, RGS12, RGS14, RGS16, RGS18, RGS19, RGS2, RGS20, RHCG, RHOBTB1, RHOH, RHOU, RICTOR, RIGI, RIMS2, RIMS3, RIN2, RIN3, RIPK1, RIPK2,
RIPOR1, RIPOR3, RITA1, RLIM, RND1, RND3, RNF125, RNF144A, RNF144B, RNF149, RNF166, RNF168, RNF19A, RNF19B, RNF213, RNF217, RNF24, RPA1, RPP25, RPS6KA3, RPS6KA4, RRAGC, RRBP1, RSAD1, RSAD2,
RSBN1L, RSRC2, RTCB, RTN4R, RTP4, RUBCN, RUBCNL, RUFY3, RUNX1, RUNX3, RXFP1, RXRA, RYBP, S100A3, S100A8, SAA1, SAA2, SAMD14, SAMD4A, SAMD9L, SAMSN1, SAR1A, SARM1, SASH3, SAT1,
SATB1, SAV1, SBNO2, SCARF1, SCG3, SCN9A, SDC4, SEC24A, SECTM1, SELENOI, SELENOO, SELPLG, SEMA3A, SEMA4B, SEPTIN4, SERPINA1, SERPINB1, SERPINB10, SERPINB2, SERPINB3, SERPINB4, SERPINB7, SERPINB9, SERPINE1, SERPINE2,
SERPINF2, SERPING1, SERTAD1, SESN3, SESTD1, SFT2D2, SGK1, SGPP2, SH2D2A, SH2D3C, SH2D4A, SH3GL1, SH3TC1, SHFL, SHPK, SIK3, SINHCAF, SIPA1L1, SLAMF1, SLAMF7, SLC16A10, SLC16A5, SLC19A1, SLC1A2, SLC23A2,
SLC24A4, SLC25A28, SLC25A37, SLC26A4, SLC26A9, SLC27A1, SLC27A3, SLC29A1, SLC29A3, SLC2A1, SLC2A14, SLC2A3, SLC2A6, SLC2A8, SLC30A4, SLC31A2, SLC35F6, SLC36A1, SLC37A2, SLC37A3, SLC38A12, SLC38A5, SLC38A7, SLC39A8, SLC3A1,
SLC41A2, SLC46A1, SLC46A2, SLC46A3, SLC48A1, SLC4A10, SLC7A11, SLC7A5, SLC7A8, SLC8A3, SLC9A5, SLCO2B1, SLCO3A1, SLCO4A1, SLCO5A1, SLFN5, SLIT3, SLK, SMAP2, SMARCA1, SMARCA5, SMCHD1, SMG1, SMIM3, SMOX,
SMURF1, SMYD4, SNAI1, SNAI3, SNX10, SNX30, SNX5, SOCS1, SOCS2, SOCS3, SOD2, SORBS3, SOWAHD, SOX13, SOX5, SP100, SP110, SP140, SP140L, SPAG1, SPAG9, SPATA13, SPECC1, SPHK1, SPHK2,
SPINT1, SPRY2, SPSB1, SPTLC2, SPTLC3, SQLE, SQOR, SRC, SRGN, SRSF12, SSB, SSH3, SSTR2, ST3GAL6, ST6GALNAC4, STAP1, STARD5, STAT1, STAT2, STAT4, STEAP1, STEAP1B, STEAP4, STIMATE, STOM,
STOX2, STRIP2, STRN3, STX11, STX17, SUB1, SUFU, SVEP1, SYK, SYNE2, SYNPO2, SYTL4, TACC3, TANC1, TANK, TAP1, TAP2, TARBP2, TASOR2, TBC1D10C, TBC1D14, TBC1D2, TBC1D24, TBC1D4, TBC1D8,
TCAF2, TCAF2C, TCF19, TCF4, TCF7L1, TCHH, TCHP, TDRD7, TEAD4, TECPR1, TEF, TENT4A, TENT4B, TENT5A, TET2, TEX2, TEX30, TFCP2L1, TFEB, TFEC, TFPI2, TGFA, TGFB2, TGFBR1, TGFBR2,
THAP2, THBS1, THEM6, THNSL1, TIA1, TIAM2, TICAM1, TIMP1, TIPARP, TJP1, TJP2, TK2, TLE3, TLE4, TLK2, TLNRD1, TLR5, TLR8, TM4SF1, TMEFF1, TMEM106A, TMEM117, TMEM129, TMEM140, TMEM171,
TMEM217, TMEM217B, TMEM273, TMEM37, TMEM50A, TMEM63B, TMEM86A, TMF1, TMIGD3, TMPRSS13, TMTC1, TNC, TNF, TNFAIP2, TNFAIP3, TNFAIP6, TNFAIP8, TNFRSF10A, TNFRSF10B, TNFRSF10C, TNFRSF10D, TNFRSF11A, TNFRSF18, TNFRSF1B, TNFRSF4,
TNFRSF9, TNFSF10, TNFSF12, TNFSF12-TNFSF13, TNFSF13B, TNFSF15, TNFSF8, TNFSF9, TNIK, TNIP1, TNIP3, TOP1, TOR1B, TP53INP2, TPD52L2, TPST2, TPX2, TRA2A, TRADD, TRAF1, TRAF3IP2, TRAFD1, TRANK1, TRERF1, TRIB1,
TRIB3, TRIM21, TRIM25, TRIM32, TRIM33, TRIM36, TRIM38, TRIM56, TRIM65, TRIP10, TRMT2A, TRPV4, TSC22D2, TSC22D3, TSKU, TSLP, TSPAN15, TSPAN33, TTC39A, TTC39B, TTLL4, TULP4, TWF2, TXN, TYMP,
UAP1L1, UBA7, UBAC1, UBALD2, UBE2H, UBE2L6, UBE2S, UBE2Z, UBE4B, UBL4A, UBP1, UBTD2, UBXN2A, UGCG, UHRF1, UNC5C, UPB1, USP12, USP15, USP18, USP25, USP41P, USP42, VAMP5, VAV1,
VCAN, VEGFA, VEPH1, VIM, VRK2, WARS1, WASHC5, WASL, WBP4, WDFY3, WDR12, WDR6, WDR62, WDR77, WDR81, WDR86, WDR91, WT1, WTAP, WWP1, XAF1, XIAP, XIRP1, XPOT, XRN1,
XYLB, YBX3, YPEL3, YRDC, ZBP1, ZBTB10, ZBTB14, ZBTB32, ZBTB4, ZBTB42, ZBTB43, ZC3H12A, ZC3H12C, ZC3HAV1, ZDHHC9, ZFP36, ZFPM2, ZHX2, ZNF107, ZNF208, ZNF277, ZNF362, ZNF654, ZNF729, ZNF91,
ZNF99, ZNFX1, ZNG1A, ZNG1B, ZNG1C, ZNG1E, ZNG1F, ZNRF2

Set: PMC8191339-mmc1.xlsx-Table S3 DE genes-LPS IRF6
Study: PMC8191339
